Organism: Homo sapiens
Source: miEAA, GO Annotations indirect mature

microRNAs (132):
hsa-let-7f-5p, hsa-miR-10a-5p, hsa-miR-1236-3p, hsa-miR-124-3p, hsa-miR-124-5p, hsa-miR-1321, hsa-miR-133a-3p, hsa-miR-1343-3p, hsa-miR-145-3p, hsa-miR-145-5p, hsa-miR-155-5p, hsa-miR-16-5p, hsa-miR-183-5p, hsa-miR-186-5p, hsa-miR-1908-5p, hsa-miR-1915-3p, hsa-miR-193b-3p, hsa-miR-199a-3p, hsa-miR-199a-5p, hsa-miR-21-5p, hsa-miR-2114-3p, hsa-miR-212-3p, hsa-miR-214-5p, hsa-miR-2355-5p, hsa-miR-24-3p,
hsa-miR-2467-3p, hsa-miR-26b-5p, hsa-miR-302a-3p, hsa-miR-302b-3p, hsa-miR-302c-3p, hsa-miR-302d-3p, hsa-miR-302e, hsa-miR-30c-1-3p, hsa-miR-30c-2-3p, hsa-miR-3158-5p, hsa-miR-3173-3p, hsa-miR-3183, hsa-miR-3192-5p, hsa-miR-3202, hsa-miR-335-5p, hsa-miR-339-5p, hsa-miR-340-3p, hsa-miR-3678-3p, hsa-miR-3689d, hsa-miR-372-3p, hsa-miR-373-3p, hsa-miR-374c-5p, hsa-miR-3918, hsa-miR-3925-3p, hsa-miR-4271,
hsa-miR-4428, hsa-miR-4450, hsa-miR-4469, hsa-miR-4477b, hsa-miR-455-5p, hsa-miR-4639-3p, hsa-miR-4685-5p, hsa-miR-4723-3p, hsa-miR-4725-3p, hsa-miR-4726-3p, hsa-miR-4739, hsa-miR-4747-5p, hsa-miR-4756-5p, hsa-miR-491-5p, hsa-miR-5000-5p, hsa-miR-5193, hsa-miR-5196-5p, hsa-miR-519a-3p, hsa-miR-519b-3p, hsa-miR-519c-3p, hsa-miR-520a-3p, hsa-miR-520b-3p, hsa-miR-520c-3p, hsa-miR-520d-3p, hsa-miR-520e-3p,
hsa-miR-541-3p, hsa-miR-562, hsa-miR-6132, hsa-miR-615-3p, hsa-miR-627-5p, hsa-miR-6510-5p, hsa-miR-6515-3p, hsa-miR-654-5p, hsa-miR-655-3p, hsa-miR-6728-3p, hsa-miR-6731-5p, hsa-miR-6734-3p, hsa-miR-6742-3p, hsa-miR-6748-3p, hsa-miR-6749-3p, hsa-miR-6758-5p, hsa-miR-6764-5p, hsa-miR-6769a-5p, hsa-miR-6769b-3p, hsa-miR-6769b-5p, hsa-miR-6780a-3p, hsa-miR-6780b-5p, hsa-miR-6783-3p, hsa-miR-6783-5p, hsa-miR-6788-5p,
hsa-miR-6791-3p, hsa-miR-6792-5p, hsa-miR-6794-3p, hsa-miR-6799-5p, hsa-miR-6823-3p, hsa-miR-6824-5p, hsa-miR-6827-3p, hsa-miR-6829-3p, hsa-miR-6836-5p, hsa-miR-6837-5p, hsa-miR-6851-5p, hsa-miR-6852-5p, hsa-miR-6857-5p, hsa-miR-6878-5p, hsa-miR-6881-3p, hsa-miR-6891-5p, hsa-miR-7110-3p, hsa-miR-7111-3p, hsa-miR-7515, hsa-miR-766-3p, hsa-miR-769-5p, hsa-miR-7854-3p, hsa-miR-7856-5p, hsa-miR-7977, hsa-miR-8085,
hsa-miR-9-5p, hsa-miR-924, hsa-miR-92a-2-5p, hsa-miR-92a-3p, hsa-miR-93-3p, hsa-miR-935, hsa-miR-939-3p

microRNA set: amyloid precursor protein metabolic process (GO:0042982)
